Organism: Mus musculus
Source: miEAA, miRWalk GO mature

microRNAs (3):
- mmu-miR-15a-5p
- mmu-miR-297a-5p
- mmu-miR-34b-5p

microRNA set: GO0006112 energy reserve metabolic process
